Organism: Homo sapiens
Source: miEAA, miRBase Seed family mature

microRNAs (1):
hsa-miR-3923

microRNA set: ACUAGUA
